Set: mRNA cleavage and polyadenylation specificity factor complex
Species: Homo sapiens
Database: Enrichr library Jensen COMPARTMENTS
Set type: proteins located in a subcellular compartment
Resource: http://compartments.jensenlab.org/

Genes (10):
CPSF1 CPSF2 CPSF3 CPSF4L CSTF2 CSTF2T FIP1L1 SSU72 WDR33 ZC3H3
